purine nucleotide biosynthetic process
Candida tropicalis MYA-3404, Gene Ontology annotations

The chemical reactions and pathways resulting in the formation of a purine nucleotide, a compound consisting of nucleoside (a purine base linked to a deoxyribose or ribose sugar) esterified with a phosphate group at either the 3' or 5'-hydroxyl group of the sugar.

Identifier: GO:0006164
Synonyms: purine nucleotide anabolism; purine nucleotide biosynthesis; purine nucleotide formation; purine nucleotide synthesis
Parent terms: is a purine nucleotide metabolic process; is a nucleotide biosynthetic process; is a purine-containing compound biosynthetic process
Child terms with annotated genes: NADP+ biosynthetic process (2); purine ribonucleotide biosynthetic process (29); NAD+ biosynthetic process (5)
Aspect: biological process
Evidence codes: IEA electronic annotation

Genes annotated directly: acts upstream of or within, IEA (6):
ADE1 ADE12 ADE17 CTRG_01783 CTRG_01784 GUA1

Further genes annotated to more specific terms (34):
- ADE13 (adenylosuccinase)
- ADE2 (phosphoribosylaminoimidazole carboxylase)
- ADE5,7 (bifunctional aminoimidazole ribotide synthase/glycinamide ribotide synthase)
- ADE6 (phosphoribosylformylglycinamidine synthase)
- ADE8 (phosphoribosylglycinamide formyltransferase)
- ATP1 (F1F0 ATP synthase subunit alpha)
- ATP16 (F1F0 ATP synthase subunit delta)
- ATP2 (F1F0 ATP synthase subunit beta)
- ATP20 (F1F0 ATP synthase subunit g)
- ATP3 (F1F0 ATP synthase subunit gamma)
- ATP4 (F1F0 ATP synthase subunit 4)
- ATP5 (F1F0 ATP synthase subunit 5)
- ATP7 (F1F0 ATP synthase subunit d)
- CCC2 (Cu(2+)-transporting P-type ATPase)
- CRP1 (Crp1p)
- CTRG_00007 (F1F0 ATP synthase subunit e)
- CTRG_01044 (nicotinamide-nucleotide adenylyltransferase)
- CTRG_01184 (AMP deaminase)
- CTRG_01244 (glutamine-dependent NAD(+) synthetase)
- CTRG_01398 (putative acid anhydride hydrolase)
- CTRG_02249 (NADH/NAD(+) kinase)
- CTRG_03162 (kynureninase)
- CTRG_03983 (nicotinate-nucleotide diphosphorylase (carboxylating))
- CTRG_04268 (ubiquinol--cytochrome-c reductase subunit 10)
- CTRG_04858 (uncharacterized protein)
- CTRG_04987 (uncharacterized protein)
- CTRG_04991 (sodium transport ATPase 2)
- CYR1 (adenylate cyclase)
- ENA2 (Na(+)-exporting P-type ATPase)
- NPT1 (nicotinate phosphoribosyltransferase)
- PMA1 (H(+)-exporting P2-type ATPase)
- PMR1 (Ca(2+)/Mn(2+)-transporting P-type ATPase)
- POS5 (NADH kinase)
- YNK1 (nucleoside diphosphate kinase)
